Organism: Homo sapiens
Source: Alliance of Genome Resources disease annotations
Evidence codes: IAGP association of genotype and phenotype; IEA electronic annotation

Associated genes (1):
- RP1 (RP1 axonemal microtubule associated): implicated via orthology, IEA based on Rp1 (Mmu) | implicated, IAGP

Disease: retinitis pigmentosa 1
A retinitis pigmentosa that has material basis in mutation in the RP1 gene on chromosome 8q12.
Identifier: DOID:0110390
Synonyms: RP1; RP1-RELATED CONDITION; RP1-RELATED DISORDERS; RP1-RELATED RECESSIVE RETINOPATHY; RP1-RELATED RETINAL DYSTROPHY
Parent terms: is a autosomal dominant disease; is a autosomal recessive disease; is a retinitis pigmentosa
